MCM6
Homo sapiens, Harmonizome dataset NURSA Protein-Protein Interactions

minichromosome maintenance complex component 6. The protein encoded by this gene is one of the highly conserved mini-chromosome maintenance proteins (MCM) that are essential for the initiation of eukaryotic genome replication. The hexameric protein complex formed by the MCM proteins is a key component of the pre-replication complex (pre_RC) and may be involved in the formation of replication forks and in the recruitment of other DNA replication related proteins. The MCM complex consisting of this protein and MCM2, 4 and 7 proteins possesses DNA helicase activity, and may act as a DNA unwinding enzyme. The phosphorylation of the complex by CDC2 kinase reduces the helicase activity, suggesting a role in the regulation of DNA replication. Single nucleotide polymorphisms in the intron regions of this gene are associated with differential transcriptional activation of the promoter of the neighboring lactase gene and, thereby, influence lactose intolerance in early adulthood. [provided by RefSeq, May 2012] (NCBI Entrez Gene Database, 4175)

Link: http://www.ncbi.nlm.nih.gov/gene/4175
Set type: interacting protein
Association: protein-protein associations by co-occurrence of proteins in complexes recovered using IP-MS
Measurement: protein complex by immuno-precipitation followed by mass spectrometry

Genes (5):
- MCM4 (minichromosome maintenance complex component 4)
- MCM2 (minichromosome maintenance complex component 2)
- MCM7 (minichromosome maintenance complex component 7)
- MCM3 (minichromosome maintenance complex component 3)
- MCM5 (minichromosome maintenance complex component 5)
